Transcription factor: FOXL1 (forkhead box L1)
Species: Homo sapiens
Database: ChEA3 tissue library, other lower GI
Content: genes co-expressed with the factor in samples of this tissue

Co-expressed genes (300):
ISL2, CDX1, CDK5R2, TRIL, BRINP3, LMX1A, PVALEF, RP11-1036E20.7, OVOL1, TBC1D14, RFLNA, SH3BP1, ZNF710, TRABD2B, NCK2, FOXC2, MYCN, DGAT2, CDH1, GHRL, ZNF608, TSPEAR, ZFTA, TLN2, AGAP1,
NKX2-2, CAPN3, FER1L6, CERS2, CERS6, BAHD1, MLEC, FOXN3, TMEM98, GNG2, ZBTB45P2, C1QTNF3-AMACR, PTMAP2, KHDRBS2, NUTM2A, ADRB3, RNF185, CAPN5, RETNLB, AC240274.1, SPNS3, FUT4, NBPF1, XKR7, CDH9,
TCP10L3, NPNT, MAPKBP1, ZNF536, PPP1R9B, FIGNL2, POFUT1, CALML3, PDPK1, WFIKKN2, DTX4, SCN3A, CLVS2, ITGA9, IRF2BP2, DNMBP, REP15, MGAT2, PRDM11, GREP1, KCNIP2, PCBP2, SCN4A, CHRM1, MAZ,
NPM1P43, KCTD16, CHRNB2, NFATC3, ANO5, CTXND1, LMO7, INPP5A, MYB, MYH2, FBP2, NKD1, PDXDC1, AC213203.1, VPS11, CDR1, HMGN2P40, RP11-903H12.5, FOXD3, EFR3B, ATXN7L3B, MALRD1, AL365273.1, MALL, CPSF1P1,
KDM4A, CCDC85C, RP1-152L7.5, TMEM238L, SMURF1, TRPM5, OS9, PRAC2, RSU1P3, KCNN2, SLC38A3, CPT2, NEURL4, SCG3, NBPF7P, STRIP1, YTHDF3, ZBTB45P1, PHB1P8, BPHL, TTC6, ENPP7P2, ZNF839P1, LYZ, CACNA1S,
PTPRQ, PRSS3, HNRNPA1P7, AC093724.2, PINK1, SEC16B, C3orf85, RP5-875O13.7, PFN1P10, CADM3, UBE2L2, AC027682.1, SULT1A1, RP11-478C6.2, PDZK1, ACTN3, FTH1P16, RP1-302G2.5, RP11-50E11.2, GCOM1, ZFY, BRI3BP, CYP4F23P, TSPAN33, RAP1GAP2,
SKOR1, CTXN2, DNMT3L, API5P2, ENPP7P4, ZBTB32, MYH1, SULT1A3, MYADML2, BEND3P3, ACKR5, OR8T1P, PTMAP4, AP003419.11, SNX18P2, RP11-1280N14.3, HNRNPA1P17, KRT18P63, SEMA4G, NBPF6, ENPP7P7, GOLGA7B, RP11-141C7.2, FMO2, CH17-478G19.2,
IGKC, CRHBP, MGAM2, NBPF4, RP11-481L19.2, RP13-726E6.2, RP11-1223D19.2, RP11-453E17.3, RP11-481L19.3, RP11-403F21.4, HMGN2P28, ACR, AC090958.5, RP11-586K12.13, KRT89P, AC010642.2, AF011889.5, R3HDML, CTC-250P20.2, AP005242.1, LRRC7, VENTXP6, RP11-123K3.4, RBBP4P2, IFNWP19,
H3C1, SPTLC1P1, RFPL1, PFN1P9, HMGN2P47, AF131215.1, UBE2L4, BMS1P7, HSD3B1, SULT1A4, RP11-141C7.5, PFN1P3, RP11-64D22.5, MRPS6P2, ABCB1, AC025263.3, HNRNPA1P33, EVX1, GPR79P, KRTAP5-2, AC130709.1, CPLX3, ANTXRLP1, RP11-1223D19.5, PGBD4P3,
RP11-576N17.3, TRBV27, ANTXRL, HNRNPA1P9, CEACAM20, ENPP7P14, MOXD2P, AC096579.13, SNX18P8, HSFY2, GPN1, ST3GAL1P1, RBMY2TP, RP11-885B4.2, RBBP4P1, RP11-17M15.2, RP11-84A14.6, RP11-69H7.2, SLC25A24P1, RBMY2EP, PKD1L3, HNRNPA1P62, AKR1C8, GJB5, RP11-83J16.3,
TRGV3, PDZK1P1, PPP1R2P1, ENPP7P3, TRGV4, RP11-741G21.1, LRRC77P, RP11-690I21.3, HCG22, NLRP3P1, TMEM247, KCNN3, FAM27B, RP11-474N8.9, RP11-23J9.6, IMPA1P1, RP11-505K9.4, TRGV1, AC007228.8, CXXC4, RP11-15B24.3, RP11-157L3.6, RP11-343C2.9, DEFB109B, RP11-440I14.4,
OR5BK1P, RP11-274B21.12, GS1-600G8.4, FADS2B, AP002884.2, CTD-2547E10.6, FAM187B2P, OR10Y1P, BMS1P21, RP11-100G15.12, SIGLEC17P, PFN1P4, OR56B4, ZNF705EP, RPS9P1, NIPA2P1, RPL23AP1, RP11-403I13.9, CA7, C5orf67, NBPF5P, RPSAP41, RP11-756A22.7, RP5-1059H15.1, BMS1P2
